Organism: Homo sapiens
Source: Enrichr library PFOCR Pathways 2023
Set type: genes read from a pathway figure of a published paper
Resource: https://pfocr.wikipathways.org/

Genes (9):
- TRIL (TLR4 interactor with leucine rich repeats)
- USP4 (ubiquitin specific peptidase 4)
- NLK (nemo like kinase)
- HDAC2 (histone deacetylase 2)
- RELA (RELA proto-oncogene, NF-kB subunit)
- NFKB2 (nuclear factor kappa B subunit 2)
- SMAD4 (SMAD family member 4)
- TRAF2 (TNF receptor associated factor 2)
- TCF4 (transcription factor 4)

Set: PMC7350758 F1
Study: PMC7350758
